regulation of glycoprotein biosynthetic process (GO:0010559)
Mus musculus, miEAA, GO Annotations indirect mature

microRNAs (29):
mmu-miR-466e-5p mmu-miR-495-3p mmu-miR-466k mmu-miR-204-5p mmu-miR-3105-3p mmu-miR-195a-5p mmu-miR-340-5p mmu-miR-181a-5p mmu-miR-449a-5p mmu-miR-466d-5p mmu-miR-503-5p mmu-miR-290a-5p mmu-miR-15a-5p mmu-miR-466a-5p mmu-miR-210-3p mmu-miR-16-5p mmu-miR-466l-5p mmu-miR-1904 mmu-miR-497a-5p mmu-miR-429-3p mmu-miR-1187 mmu-miR-3065-5p mmu-miR-292a-5p mmu-miR-3098-3p mmu-miR-1192
mmu-miR-466p-5p mmu-miR-339-5p mmu-miR-466i-5p mmu-miR-34a-5p
